artery development
Danio rerio, FishEnrichr library Phenotype GeneRIF Predicted zscore

Set type: genes predicted for the term from their co-expression with genes already linked to it

Genes (75):
acvrl1, add3a, adgra2, ahr2, aqp1a.1, aqp8a.1, bmp10, ccdc80, cdh5, cldn5a, cnn2, crip2, cxcl12a, dhh, dll4, dusp6, dysf, ednraa, egfl7, egfra, ehd1b, epas1b, erg, esama, etsrp,
flt1, flt4, fosab, fosl2, foxc1a, foxc1b, frem1b, gas6, gata4, gna12a, heg1, hey2, hmox1a, hspa12b, igf2b, il6st, jdp2b, kdr, kdrl, klf2b, klf6a, ldb2a, lyve1b, mcamb, msna,
mvp, myo1cb, notch1b, nrarpa, rap1b, rhoua, sele, slc4a2a, smad3a, socs3a, sox18, sox7, spry4, stab2, tek, tfpi2, tgfb1a, tie1, timp2a, tll1, tmem88a, tnfrsf1a, trpv4, urp1, wnt4
